Organism: Homo sapiens
Source: Harmonizome dataset Reactome Pathways 2014
Set type: pathway

Genes (235):
HTR1E, SST, OPRK1, OPRD1, TAS2R39, RGS21, BDKRB2, TAS2R40, HRH4, PNOC, RGS6, ADRA2A, CXCL11, AGT, RGS12, TAS2R20, GRM3, HTR1D, NMUR1, NPW, ADCY1, CNR2, DRD2, HCAR3, C5,
SSTR5, GNGT1, PDYN, APLNR, NMUR2, C5AR1, NMU, RGS11, GNAI1, SSTR1, CCL23, MTNR1A, AGTR2, GPER1, TAS2R43, GNAS, RLN3, TAS2R4, RHO, HEBP1, CCR1, NPY4R, GNAZ, HRH3, CCL28,
MTNR1B, OPN1LW, OPRL1, ADCY7, C3, CASR, S1PR1, SUCNR1, RRH, GNG4, CXCL1, GNAI3, HCAR2, GNB4, GRM4, PYY, GPR55, ANXA1, GNG11, GNGT2, SSTR4, TAS2R9, TAS2R5, CCR3, GNAT2,
TAS2R3, PENK, CCL25, NMS, CXCL3, GABBR2, BDKRB1, PPBP, CHRM4, TAS2R13, FPR2, GNG13, ADCY9, GPR17, NPBWR2, S1PR4, CXCL16, CHRM2, CCR4, GNAT1, ADCY2, TAS2R7, RGS4, TAS2R30, KNG1,
CXCL9, OPRM1, CCR5, TAS2R38, HTR1F, RGS8, HTR1B, P2RY4, LPAR5, C3AR1, GRM8, GALR1, INSL5, HTR5A, RGS20, PF4, RGS19, ADCY8, TAS2R19, CXCL5, CCL19, CXCL13, TAS2R16, GNG2, CXCR5,
NPY, TAS2R60, APP, OPN1SW, NPBWR1, TAS2R50, P2RY12, PPY, GNB5, CCR9, OXER1, SSTR3, CCL20, ADCY5, GNG12, S1PR5, OXGR1, TAS2R1, FPR3, TAS2R14, ADCY3, DRD4, ADCY6, ADRA2B, SAA1,
RGS9, GNB1, SSTR2, TAS2R31, GNB2, GNG10, RXFP3, GPR18, CCL16, P2RY13, MCHR1, FPR1, GABBR1, NPY5R, CXCR6, S1PR3, CNR1, NPY1R, CXCR4, TAS2R42, HTR1A, RGS14, GAL, ADRA2C, ADORA1,
PTGDR2, CCL27, RXFP4, GNAI2, CXCL10, CCL21, S1PR2, PMCH, ACKR3, RGS18, GALR2, RGS1, GNG3, CXCL8, GNG8, DRD3, GRM7, GNG7, NPB, ADCY4, MCHR2, CXCR1, CCR8, RGS7, PTGER3,
CCR2, LPAR2, APLN, NPY2R, RGS10, CXCL12, LPAR1, CXCR3, CCR7, OPN5, LPAR3, P2RY14, GRM6, CXCL6, TAS2R8, TAS2R45, RGR, OPN3, HCAR1, CXCL2, POMC, GALR3, TAS2R41, CXCR2, GNG5,
GNB3, ADORA3, OPN1MW, GNAT3, TAS2R46, CCR10, GRM2, TAS2R10, CCR6, CCL5

Gene set: G alpha (i) signalling events
Link: http://www.reactome.org/PathwayBrowser/#/R-HSA-418594
